Gene set: Methylation Mus musculus WP1247
Species: Mus musculus
Database: Enrichr library WikiPathways 2016
Set type: genes taking part in a curated pathway
Resource: http://www.wikipathways.org/index.php/Download_Pathways

Genes (9):
Mat1a, Pnmt, Nnmt, Hnmt, Inmt, Comt, Tpmt, Mat2b, Mat2a
